Organism: Saccharomyces cerevisiae S288C
Source: Alliance of Genome Resources disease annotations
Evidence codes: IEA electronic annotation

Associated genes (1):
- ALA1 (alanine--tRNA ligase): implicated via orthology, IEA based on AARS2 (Hsa)

Disease: combined oxidative phosphorylation deficiency 8
A combined oxidative phosphorylation deficiency characterized by lethal infantile hypertrophic cardiomyopathy and in some cases subtle skeletal muscle and brain involvement that has material basis in homozygous or compound heterozygous mutation in the AARS2 gene on chromosome 6p21.1.
Identifier: DOID:0111479
Synonyms: COMBINED OXIDATIVE PHOSPHORYLATION DEFECT TYPE 8; COXPD8; fatal infantile mitochondrial cardiomyopathy; hypertrophic mitochondrial cardiomyopathy, fatal infantile
Parent terms: is a autosomal recessive disease; is a combined oxidative phosphorylation deficiency
